glycerol degradation I
Saccharomyces cerevisiae, YeastCyc, ConsensusPathDB

Genes (2):
- GUT2 (glycerol-3-phosphate dehydrogenase)
- GUT1 (glycerol kinase)
